Organism: Saccharomyces cerevisiae
Source: YeastEnrichr library GO Biological Process 2018
Set type: genes annotated to a Gene Ontology biological process

Genes (24):
ASF1, CDC28, FUS3, HOG1, HRP1, IME2, IST2, KSS1, NGR1, NSR1, RTT109, SCS2, SCS22, SET1, SKY1, SLT2, SMK1, SPP1, SWD3, TCB1, TCB2, TCB3, TOS4, VPS74

Gene list: regulation of macromolecule metabolic process (GO:0060255)
